Disease: congenital myasthenic syndrome 13
Species: Homo sapiens
Database: Rat Genome Database disease ontology annotations
Description: A congenital myasthenic syndrome characterized by autosomal recessive inheritance of proximal muscle weakness, decremental response to repeated nerve stimulation in EMG studies, and favorable response to acetylcholinesterase inhibitors that has material basis in compound heterozygous mutation in the DPAGT1 gene on chromosome 11q23.
Identifier: DOID:0110676
Synonyms: CMS13; CMSTA2; congenital myasthenic syndrome 13 with tubular aggregates; congenital myasthenic syndrome with tubular aggregates 2
Parent terms: is a autosomal recessive disease; is a congenital myasthenic syndrome
Evidence codes: IAGP association of genotype and phenotype

Genes annotated directly (2):
- DPAGT1 (dolichyl-phosphate N-acetylglucosaminephosphotransferase 1): IAGP from ClinVar; IAGP from OMIM; IAGP from ClinVar PMID:12872255; 12 more
- GFPT1 (glutamine--fructose-6-phosphate transaminase 1): IAGP from ClinVar PMID:21310273
